# regulation of meiotic cell cycle

Organism: Bos taurus
Source: Gene Ontology annotations
Aspect: biological process
Evidence codes: IBA biological aspect of ancestor; IEA electronic annotation

Any process that modulates the rate or extent of progression through the meiotic cell cycle.

Genes annotated directly (2):
- CNTD1 (cyclin N-terminal domain containing 1): involved in, IEA
- SPATA22 (spermatogenesis associated 22): involved in, IBA

Further genes annotated to more specific terms (28):
A0AAA9SSU7, CDC25A, CDC25C, DMRT1, FBXO43, FBXO5, G3X834, HORMAD1, HORMAD2, LOC100126230, MAPK15, MEIOC, MOS, NANOS2, NPM2, OOEP, PDIK1L, PKMYT1, PRDM9, PTGS2, RAD51AP1, RBM46, SIRT2, STK35, TRIP13,
TTK, WEE2, ZWINT

Identifier: GO:0051445
Synonyms: meiotic cell cycle modulation; meiotic cell cycle regulation; modulation of meiotic cell cycle progression; regulation of meiotic cell cycle progression; regulation of progression through meiotic cell cycle
Parent terms: is a regulation of cell cycle; is a regulation of reproductive process
Regulates: regulates meiotic cell cycle
Child terms with annotated genes: regulation of meiotic nuclear division (16); positive regulation of meiotic cell cycle (14); negative regulation of meiotic cell cycle (12)
